ventricular zone neuroblast division
Rattus norvegicus, Gene Ontology annotations

The proliferation of neuroblasts in the ventricular zone of the cerebral cortex. The neuronal progenitors of these cells will migrate radially.

Identifier: GO:0021847
Synonyms: neuroblast division in ventricular zone
Parent terms: is a forebrain ventricular zone progenitor cell division; is a forebrain neuroblast division
Aspect: biological process
Evidence codes: IBA biological aspect of ancestor; ISO sequence orthology

Genes annotated directly (3):
- Fgfr1 (Fibroblast growth factor receptor 1): involved in, ISO
- Dct (dopachrome tautomerase): acts upstream of or within, ISO | involved in, IBA
- Fgfr2 (fibroblast growth factor receptor 2): involved in, ISO
